Organism: Homo sapiens
Source: miEAA, miRWalk GO mature

microRNAs (7):
- hsa-miR-26b-5p
- hsa-miR-335-5p
- hsa-miR-124-3p
- hsa-miR-199a-5p
- hsa-miR-7-5p
- hsa-miR-631
- hsa-miR-24-3p

microRNA set: GO0051923 sulfation
